neonatal lethality
Mus musculus, Mouse Genome Informatics, Mammalian Phenotype annotations of single-gene genotypes

death within the neonatal period after birth (Mus: P0)

Identifier: MP:0002058
Synonyms: neonatal death
Parent terms: is a perinatal lethality
Child terms with annotated genes: neonatal lethality, complete penetrance (554); neonatal lethality, incomplete penetrance (312)
Further genes annotated only to more specific terms: 795

Genes whose perturbation gives this phenotype (41):
- Pou4f1 (POU domain, class 4, transcription factor 1): Pou4f1<tm1Et>/Pou4f1<tm1Nat> PMID:16354917
- pc (phocomelic): pc/pc
- Sim1 (single-minded family bHLH transcription factor 1): Sim1<tm1Jlmd>/Sim1<tm1Jlmd> PMID:16291793
- Abhd5 (abhydrolase domain containing 5): Abhd5<tm1.1Rze>/Abhd5<tm1.1Rze> PMID:20023287
- pf (pupoid fetus): pf/pf
- Slc38a2 (solute carrier family 38, member 2): Slc38a2<tm1a(KOMP)Wtsi>/Slc38a2<tm1a(KOMP)Wtsi> PMID:33439101
- Ptbp2 (polypyrimidine tract binding protein 2): Ptbp2<Gt(NPX210)Byg>/Ptbp2<Gt(NPX210)Byg> PMID:22802532
- Ripk1 (receptor (TNFRSF)-interacting serine-threonine kinase 1): Ripk1<tm1.1Vmd>/Ripk1<tm1.1Vmd> PMID:24557836
- Kif26b (kinesin family member 26B): Kif26b<tm1.1Ryn>/Kif26b<tm1.1Ryn> PMID:20439720; Kif26b<tm1Ryn>/Kif26b<tm1Ryn>
- Akap6 (A kinase anchor protein 6): Akap6<tm1.2Mskf>/Akap6<tm1.2Mskf> PMID:24812305
- oed (edematous): oed/oed PMID:173621
- Gdf11 (growth differentiation factor 11): Gdf11<tm1Sjl>/Gdf11<tm1Sjl> PMID:19298661
- Runx1 (runt related transcription factor 1): Runx1<tm1(cre/Esr1*)Ims>/Runx1<tm1(cre/Esr1*)Ims> PMID:22392989
- Nedd4 (neural precursor cell expressed, developmentally down-regulated 4): Nedd4<Gt(OST16211)Lex>/Nedd4<Gt(OST16211)Lex>
- Wnt9b (WNT family member 9B): Wnt9b<tm1.1Amc>/Wnt9b<tm1.1Amc> PMID:16054034
- Scn1a (sodium channel, voltage-gated, type I, alpha): Scn1a<em1Anord>/Scn1a<em1Anord> PMID:33910599
- Zdhhc16 (zinc finger, DHHC domain containing 16): Zdhhc16<tm1Goff>/Zdhhc16<tm1Goff> PMID:26644582
- Ola1 (Obg-like ATPase 1): Ola1<tm1.2Zshi>/Ola1<tm1.2Zshi> PMID:27481995
- Nek8 (NIMA (never in mitosis gene a)-related expressed kinase 8): Nek8<tm1Bei>/Nek8<tm1Bei> PMID:23274954
- Hoxa3 (homeobox A3): Hoxa3<tm1Mrc>/Hoxa3<tm2Nrm> PMID:20498049; Hoxa3<tm2Nrm>/Hoxa3<tm2Nrm> PMID:20498049; Hoxa3<tm1Nrm>/Hoxa3<tm1Mrc> PMID:20498049; 1 more
- Fgfr1 (fibroblast growth factor receptor 1): Fgfr1<tm5Jrt>/Fgfr1<tm5Jrt> PMID:9694798
- Kdm6b (KDM1 lysine (K)-specific demethylase 6B): Kdm6b<tm1.1Rfw>/Kdm6b<tm1.1Rfw> PMID:23452852
- Tmem38b (transmembrane protein 38B): Tmem38b<tm1Hta>/Tmem38b<tm1Hta> PMID:17611541
- Kif20b (kinesin family member 20B): Kif20b<magoo>/Kif20b<magoo> PMID:28359322
- Chrna1 (cholinergic receptor nicotinic alpha 1 subunit): Chrna1<tm1Klee>/Chrna1<tm1Klee> PMID:20498043
- Mv (malformed vertebrae): Mv/Mv PMID:1180391
- Adamtsl2 (ADAMTS-like 2): Adamtsl2<tm1b(KOMP)Wtsi>/Adamtsl2<tm1b(KOMP)Wtsi> PMID:25762570
- Prrx1 (paired related homeobox 1): Prrx1<tm1Jfm>/Prrx1<tm1Tex> PMID:9876178
- F10 (coagulation factor X): F10<tm1Ccmt>/F10<tm1Ccmt> PMID:18036190
- Ret (ret proto-oncogene): Ret<tm3(RET)Vpa>/Ret<tm3(RET)Vpa> PMID:16227613
- Mybpc1 (myosin binding protein C, slow-type): Mybpc1<em1Lbmc>/Mybpc1<em1Lbmc>
- Rln1 (relaxin 1): Rln1<tm1Wint>/Rln1<tm1Wint> PMID:9886856
- Dlk1 (delta like non-canonical Notch ligand 1): Dlk1<tm1.2Jvs>/Dlk1<+> PMID:23059197
- Agrn (agrin): Agrn<tm1Jrs>/Agrn<tm1Jrs> PMID:10402191
- Oca2 (oculocutaneous albinism II): Oca2<p-4THO-II>/Oca2<p-4THO-II> PMID:8389469; Oca2<p-4THO-II>/Oca2<p-8FDFoD> PMID:8389469; Oca2<p-226THO-I>/Oca2<p-4THO-II> PMID:8389469
- Dlx2 (distal-less homeobox 2): Dlx2<tm1Jlr>/Dlx2<tm1Jlr> PMID:9187081
- Ptger4 (prostaglandin E receptor 4 (subtype EP4)): Ptger4<tm1Matb>/Ptger4<tm1Matb> PMID:15354288
- Pax9 (paired box 9): Pax9<tm1Rbal>/Pax9<tm1Rbal> PMID:34615475
- Dclre1b (DNA cross-link repair 1B): Dclre1b<tm1Schg>/Dclre1b<tm1Schg> PMID:20551906
- Fgfr2 (fibroblast growth factor receptor 2): Fgfr2<m1Sgg>/Fgfr2<m1Sgg> PMID:20503384
- Osr2 (odd-skipped related 2): Osr2<tm1Jian>/Osr2<tm1Jian> PMID:15175245
